endoderm
Danio rerio, FishEnrichr library Phenotype GeneRIF Predicted zscore

Set type: genes predicted for the term from their co-expression with genes already linked to it

Genes (128):
acvr1l akap12b apela aplnrb arf1 arf5 asb11 aurka axin1 bmp2b bms1 brd2a ccnd1 cdc25b cdc6 cdh1 cdk2 cdt1 chd7 chrd cnot8 ctcf ctnna1 ctnnb2 cyp26a1
ddx27 ddx39ab desi2 dhx16 dkc1 dkk1b dtl dvl2 efnb2b elavl1a elovl7b epb41l5 esco2 etv4 ezh2 fbl fgf3 fgf8a fgfr1a foxa3 ftr82 fzd7b gar1 gdf3 gna13b
gpc4 grhl3 gsc gspt1l has2 hcfc1a hdac1 her1 her11 her5 her7 hes3 id1 irag2 irx7 klf17 lft1 lft2 llgl2 med27 metap2b mtrex mych ncapd2 ncaph
nipblb noto nucleolin pak4 pnn pou5f3 prmt6 pwp2h rac1a racgap1 rad21a rarab rbmx rbpja ror2 rrm2 ruvbl2 ryk sae1 sall4 sass6 sfrp1a slc43a1a smad5 smarca4a
smo snai1a snu13b snw1 sox11b sox3 sox32 sp1 ssrp1a st14a stm tbp tbx16 tbxta tdgf1 tjp3 tmprss4a tnpo2a tp53 ttk uhrf1 vangl2 vgll4l vox vrtn
wnt11 wnt8a znf574
